cell homeostasis metabolism variant
Caenorhabditis elegans, WormEnrichr library Phenotype AutoRIF Predicted zscore

Set type: genes predicted for the term from their co-expression with genes already linked to it

Genes (200):
isw-1, swsn-1, pen-2, grp-1, lex-1, cdt-1, hpl-2, wnk-1, pig-1, top-1, cdc-25.2, hrpf-2, ergo-1, citk-1, vps-39, unc-37, zen-4, lin-37, efl-1, lin-53, bet-2, lin-65, plk-1, lido-9, met-1,
mbk-2, mob-4, alg-2, Y45G5AM.7, lin-54, F36D3.1, F16B12.6, T26C12.3, swsn-2.2, bub-3, hst-6, meg-3, nasp-2, ZK154.5, taf-12, mes-4, cpsf-4, sup-17, let-49, cfim-1, mcm-4, blos-8, pqn-65, ulp-2, bath-42,
ceh-58, dnj-23, F59E12.9, asd-1, npp-27, chaf-1, spr-3, nrd-1, kle-2, sys-1, cyk-4, ung-1, cdl-1, Y37E11AL.3, swan-1, his-72, ced-4, inx-3, ccf-1, otub-4, bath-9, erh-2, cec-5, bra-2, eya-1,
C01G6.3, F12F6.1, ran-1, mei-1, panl-3, let-418, lag-1, ham-3, dcap-2, kbp-2, jmjd-2, F54D5.5, sex-1, pbrm-1, mrg-1, F33E2.5, rsp-6, pola-1, fzy-1, swsn-6, rfc-3, cyb-1, chdp-1, swsn-9, mcm-3,
noca-1, C02B10.4, rsp-2, mcm-7, hlh-2, sorf-1, T05H4.11, cdk-4, snrp-27, dsh-2, hrpa-1, F25H2.4, aph-1, nrde-3, rif-1.1, phf-15, ceh-83, cic-1, F52D10.2, set-1, pcmd-1, pabp-2, ska-1, R09F10.3, C05D9.7,
hmg-1.2, tba-1, T19H12.2, F10E9.3, trcs-2, mdt-8, sam-4, coh-1, ubc-3, C35E7.5, sur-2, mtm-3, smo-1, aly-3, E02D9.1, swsn-4, snfc-5, peli-1, mis-12, ash-2, EEED8.15, act-2, tres-1, hcp-6, ani-1,
hsr-9, cdk-1, sut-6, C04A11.2, hel-1, R06F6.12, spat-1, ccr-4, cya-1, unc-84, dpff-1, mcd-1, pcn-1, T09B4.5, attf-2, tost-1, tlk-1, dscc-1, eelo-1, icp-1, capg-2, vps-72, mdf-2, gei-4, npp-8,
par-2, capg-1, phf-10, tam-1, rnr-1, tbb-1, top-2, nfya-1, F48F7.6, amx-1, jhdm-1, cam-1, set-25, C09E7.4, mig-5, ced-9, T22C1.6, mig-14, set-2, rtfo-1, swsn-7, lsd-1, wdr-5.1, ZK484.3, ZK1053.4
